# GOSSYPETIN

Organism: Homo sapiens
Source: DGIdb

Targets (10):
- ALDH1A1 (aldehyde dehydrogenase 1 family member A1): DTC
- APEX1 (apurinic/apyrimidinic endodeoxyribonuclease 1): DTC
- HPGD (15-hydroxyprostaglandin dehydrogenase): DTC
- KDM4E (lysine demethylase 4E): DTC
- MAPT (microtubule associated protein tau): DTC
- NFKB1 (nuclear factor kappa B subunit 1): DTC
- NFKB2 (nuclear factor kappa B subunit 2): DTC
- POLK (DNA polymerase kappa): DTC
- RELA (RELA proto-oncogene, NF-kB subunit): DTC
- VDR (vitamin D receptor): DTC
